# Kahrizi syndrome

Organism: Drosophila melanogaster
Source: Alliance of Genome Resources disease annotations
Evidence codes: IEA electronic annotation

A syndrome that is characterized by mental retardation, cataracts, coloboma, kyphosis, and coarse facial features and has material basis in mutation in the SRD5A3 gene.

Associated genes (1):
- CG7840 (uncharacterized protein): implicated via orthology, IEA based on SRD5A3 (Hsa)

Identifier: DOID:0050807
Synonyms: intellectual disability-cataract-coloboma-kyphosis syndrome; intellectual disability, Kahrizi type; KHRZ; mental retardation, cataract, coloboma, and kyphosis, autosomal recessive
Parent terms: is a autosomal recessive disease; is a intellectual disability; is a coloboma; is a syndrome; is a kyphosis; is a cataract; is a Facies
